Sarcoidosis
Homo sapiens, Comparative Toxicogenomics Database

Identifier: MESH:D012507

Marker or mechanism genes (8):
- SLC11A1 (solute carrier family 11 member 1): PMID 16597321
- ANXA11 (annexin A11): PMID 19165924
- HLA-DRB1 (major histocompatibility complex, class II, DR beta 1): PMID 14508706
- SOD2 (superoxide dismutase 2): PMID 10673208
- TGFB1 (transforming growth factor beta 1): PMID 17785866
- BTNL2 (butyrophilin like 2): OMIM 612387
- IL18 (interleukin 18): PMID 16100009
- HLA-DPB1 (major histocompatibility complex, class II, DP beta 1): PMID 14508706, 17956852, 8909942
